hsa-miR-4669
Homo sapiens, Harmonizome dataset TargetScan Predicted Conserved microRNA Targets

Link: http://www.targetscan.org/cgi-bin/targetscan/vert_70/targetscan.cgi?mirg=hsa-miR-4669
Set type: microRNA
Association: target gene-microRNA associations predicted using conserved miRNA seed sequences
Measurement: association by computational motif search

Genes (63):
CNN1, PRDM6, SPI1, TMEM63B, CBFA2T3, NKIRAS2, NEUROD2, GIGYF2, UBE2N, PLXNA2, FAM193B, ACVR2B, EIF5, MMGT1, SH2B3, SCRN1, SHISA6, FGF5, CSF1, CARNMT1, TIFAB, TCF20, ZNRF2, DMRTA2, PTPN5,
LRRC59, CLIC1, NLGN1, IP6K1, PIGH, CAVIN1, PPARGC1B, UPF2, SEPTIN3, ZNF280C, TSTD3P, USF1, CHRDL1, TNRC6B, CYTH3, IREB2, PDRG1, LRRC8E, CSNK1G1, PLXNA4, LPCAT1, NRARP, UBE2QL1, CD248, MNT,
BTG1, RGS7BP, HNRNPA2B1, TIMP3, RBMS1, CTDSP2, MYRF, LPIN2, BNC2, BAZ2A, MYLK4, NSD2, TANC2
